altered surfactant homeostasis pathway
Rattus norvegicus, Rat Genome Database Pathway Ontology annotations

A surfactant homeostatic pathway that deviates from what its normal course should be. Mutations in surfactant proteins and in ABCA3 - a member of the ABC transporters have been implicated in the altered pathway and associated with conditions such as Respiratory Distress Syndrome (RDS) in newborns and lung diseases in infants.

Identifier: PW:0000424
Parent terms: is a altered homeostasis pathway; is a surfactant homeostasis pathway
Evidence codes: ISS sequence or structural similarity

Genes annotated directly (1):
- Abca3 (ATP binding cassette subfamily A member 3): ISS PMID:15985750
